Organism: Rattus norvegicus
Source: Gene Ontology annotations
Aspect: biological process
Evidence codes: IEA electronic annotation; IMP mutant phenotype; ISO sequence orthology

Genes annotated directly (5):
- Cldn1 (claudin 1): involved in, IMP PMID:22001439
- Il18rap (interleukin 18 receptor accessory protein): acts upstream of or within, ISO
- Nfkbiz (NFKB inhibitor zeta): involved in, IEA; ISO
- Ocln (occludin): involved in, IMP PMID:22001439
- Ripk2 (receptor-interacting serine-threonine kinase 2): acts upstream of or within, ISO

Further genes annotated to more specific terms (6):
- Akt1 (AKT serine/threonine kinase 1)
- Il18r1 (interleukin 18 receptor 1)
- Pdgfb (platelet derived growth factor subunit B)
- Il18 (interleukin 18)
- Pik3r1 (phosphoinositide-3-kinase regulatory subunit 1)
- Ifng (interferon gamma)

GO term: response to interleukin-18
Any process that results in a change in state or activity of a cell or an organism (in terms of movement, secretion, enzyme production, gene expression, etc.) as a result of an interleukin-18 stimulus.
Identifier: GO:0070673
Synonyms: response to IL-18
Parent terms: is a response to cytokine
Child terms with annotated genes: cellular response to interleukin-18 (7)
